leukotriene signaling pathway
Mus musculus, Gene Ontology annotations

A G protein-coupled receptor signaling pathway initiated by leukotriene binding to its receptor on the surface of a target cell, and ending with the regulation of a downstream cellular process.

Identifier: GO:0061737
Parent terms: is a G protein-coupled receptor signaling pathway
Aspect: biological process
Evidence codes: IEA electronic annotation; ISO sequence orthology; ISS sequence or structural similarity

Genes annotated directly (1):
- Rgs1 (regulator of G-protein signaling 1): involved in, ISS; IEA; ISO

Genes annotated directly: involved in, IEA (4):
Cysltr1, Cysltr2, Ltb4r1, Ltb4r2
